aspartate-tRNA ligase activity
Sus scrofa, Gene Ontology annotations

Catalysis of the reaction: ATP + L-aspartate + tRNA(Asp) = AMP + diphosphate + L-aspartyl-tRNA(Asp).

Identifier: GO:0004815
Synonyms: aspartyl-tRNA synthetase activity
Parent terms: is a aminoacyl-tRNA ligase activity
Aspect: molecular function
Evidence codes: IBA biological aspect of ancestor; IEA electronic annotation

Genes annotated directly (2):
- DARS1 (aspartyl-tRNA synthetase 1): enables, IEA; IBA
- DARS2 (aspartyl-tRNA synthetase 2, mitochondrial): enables, IEA
